Organism: Homo sapiens
Source: DisGeNET, all sources
Class: Disease or Syndrome

Score 0.3 or more (9):
- TNFRSF11A (TNF receptor superfamily member 11a)
- SQSTM1 (sequestosome 1)
- OPTN (optineurin)
- DCSTAMP (dendrocyte expressed seven transmembrane protein)
- PML (PML nuclear body scaffold)
- NUP205 (nucleoporin 205)
- CSF1 (colony stimulating factor 1)
- ZNF687 (zinc finger protein 687)
- RIN3 (Ras and Rab interactor 3)

Score 0.1 to 0.3 (10):
INPP5D, DPYS, GTF2H1, IL6, VCP, KHDRBS1, PIGN, NUP62, DCTN4, SLC25A43

Score below 0.1, mostly text-mined (115):
TNFRSF11B, EIF4G2, PSMD2, CFDP1, GEMIN4, PDB1, VDR, ERBB2, TNF, DKK1, ESR1, KRT7, SOST, AR, CALCA, CEACAM5, GABPA, HNRNPA1, HNRNPA2B1, IL1A, IL1B, NFE2L2, TNFSF11, ATG5, KEAP1,
ACP5, ACTA1, ADRA1A, ADRA2B, APEX1, APP, BCL2, BGLAP, BRCA2, BRS3, BTF3P11, CASR, CEBPB, CSF2, CTNNB1, CTSB, DMD, DNAH8, EDNRA, EGF, EPHB2, FGF2, FKBP4, FKBP5, FOS,
MTOR, GCG, GJA1, GPR42, GRP, FOXA1, IAPP, IGFALS, IL1R1, IL3, IL6ST, CXCL8, KRT8, MUC1, NEU1, NFKB2, PDPK1, MAPK1, PTH, SOD1, SPP1, SSTR4, TAF2, TAF12, TIA1,
TP53, TRIP6, NR1H2, BEST1, XRCC1, TUBA1A, AAAS, PABPN1, SOCS1, NEURL1, LPAR2, WASHC5, CASP8AP2, GNE, TUBA1B, VAV3, ATG7, POSTN, CXCR6, ATF7, TARDBP, QPCT, GDE1, ATG16L1, ACKR3,
SMURF1, BIRC6, KMT2C, SLCO6A1, NFAM1, ARID2, C9orf72, UCMA, GOLGA6A, GSTK1, FSIP2, STMP1, KRT8P3, AAA1, ELDR

Disease: Osteitis Deformans
UMLS: C0029401
